# congenital dyserythropoietic anemia type IIIb

Organism: Danio rerio
Source: Alliance of Genome Resources disease annotations
Evidence codes: IEA electronic annotation

A congenital dyserythropoietic anemia characterized by macrocytic anemia, aberrant giant multinucleated erythroblasts in the bone marrow, and skull defects secondary to severe anemia with ineffective erythropoiesis and that has material basis in homozygous or compound heterozygous mutation in the RACGAP1 gene on chromosome 12q13.

Associated genes (1):
- racgap1 (Rac GTPase activating protein 1): implicated via orthology, IEA based on RACGAP1 (Hsa)

Identifier: DOID:0051001
Synonyms: CDAN3B; CDA type IIIb; congenital dyserythropoietic anemia type IIIb, autosomal recessive
Parent terms: is a autosomal recessive disease; is a congenital dyserythropoietic anemia
